# positive regulation of uterine smooth muscle contraction

Organism: Bos taurus
Source: Gene Ontology annotations
Aspect: biological process
Evidence codes: IBA biological aspect of ancestor; IEA electronic annotation; ISS sequence or structural similarity

Any process that increases the frequency, rate or extent of uterine smooth muscle contraction.

Genes annotated directly (3):
- GPER1 (G protein-coupled estrogen receptor 1): involved in, IEA
- OXT (oxytocin/neurophysin I prepropeptide): involved in, IBA
- OXTR (oxytocin receptor): involved in, ISS; IEA

Identifier: GO:0070474
Synonyms: positive regulation of myometrial contraction; positive regulation of myometrial smooth muscle contraction; positive regulation of myometrium contraction; up regulation of uterine smooth muscle contraction; up-regulation of uterine smooth muscle contraction; upregulation of uterine smooth muscle contraction
Parent terms: is a positive regulation of smooth muscle contraction; is a regulation of uterine smooth muscle contraction
Regulates: positively regulates uterine smooth muscle contraction
